nascent polypeptide-associated complex
Homo sapiens, Gene Ontology annotations

A heterodimeric protein complex that can reversibly bind to ribosomes, and is located in direct proximity to newly synthesized polypeptide chains as they emerge from the ribosome.

Identifier: GO:0005854
Synonyms: NAC; NACA
Parent terms: is a protein-containing complex; part of cytoplasm
Aspect: cellular component
Evidence codes: IBA biological aspect of ancestor; IEA electronic annotation; IPI physical interaction; TAS traceable author statement

Genes annotated directly (5):
- BTF3 (basic transcription factor 3): part of, IPI PMID:20214399; IBA
- NACA (nascent polypeptide associated complex subunit alpha): part of, IPI PMID:20214399; TAS PMID:8047162; IEA
- NACA2 (nascent polypeptide associated complex subunit alpha 2): part of, IEA
- NACA4P (NACA family member 4, pseudogene): part of, IEA
- NACAD (NAC alpha domain containing): part of, IEA
